Organism: Caenorhabditis elegans
Source: Gene Ontology annotations
Aspect: molecular function
Evidence codes: IBA biological aspect of ancestor; IDA direct assay; IEA electronic annotation; IMP mutant phenotype

Genes annotated directly (3):
- stim-1 (Stromal interaction molecule 1): enables, IDA PMID:17218360; IEA; IBA
- stn-1 (Syntrophin-1): enables, IMP PMID:14499607
- unc-36: enables, IMP PMID:21878625

Genes annotated directly: enables, IBA (4):
W04C9.5, F19C7.8, F20D6.8, Y52B11A.4

Further genes annotated to more specific terms (2):
inx-19, nsy-4

GO term: calcium channel regulator activity
Modulates the activity of a calcium channel.
Identifier: GO:0005246
Parent terms: is a ion channel regulator activity
Child terms with annotated genes: calcium channel inhibitor activity (2)
